ALKBH1
Homo sapiens, miEAA, NPInter mature

microRNAs (31):
- hsa-miR-106b-3p
- hsa-miR-1231
- hsa-miR-1269a
- hsa-miR-138-1-3p
- hsa-miR-147a
- hsa-miR-181c-3p
- hsa-miR-194-5p
- hsa-miR-196a-3p
- hsa-miR-22-3p
- hsa-miR-23a-3p
- hsa-miR-23b-3p
- hsa-miR-29b-1-5p
- hsa-miR-3190-5p
- hsa-miR-323a-3p
- hsa-miR-339-3p
- hsa-miR-33a-3p
- hsa-miR-33b-3p
- hsa-miR-379-3p
- hsa-miR-411-3p
- hsa-miR-4302
- hsa-miR-4303
- hsa-miR-485-3p
- hsa-miR-516a-3p
- hsa-miR-520g-3p
- hsa-miR-520h
- hsa-miR-548q
- hsa-miR-591
- hsa-miR-592
- hsa-miR-593-3p
- hsa-miR-875-3p
- hsa-miR-942-5p
